Organism: Homo sapiens
Source: Harmonizome dataset DisGeNET Gene-Phenotype Associations
Set type: phenotype
Association: gene-phenotype associations curated from genetic association studies
Measurement: genetic association by data aggregation from genome-wide association and other genetic association studies

Genes (186):
ABCA3, ABCC9, ACVR1C, ADAM17, ADCY5, ADGRG6, ADRB1, AHR, AKAP13, AMPD3, AMZ1, ANK1, APOLD1, ARAP3, ARHGEF2, ARMC2, AS3MT, ASPSCR1, ATAD5, ATP8B1, ATXN2, C9, CABLES1, CCND2, CDK6,
CDKAL1, CELF2, CFL1, CLDN7, CNNM3, COMMD7, CSK, CYP1A1, CYTIP, DAB2, DCST2, DCUN1D2, DNMT1, DUSP1, EBF1, EDEM2, ENPP2, EPAS1, ESR1, FCGR2B, FCGR2C, FES, FEZ2, FGD5, FKBP5,
FLT1, FUT2, G6PC2, GCK, GLIS3, GNA12, GNGT1, GPR139, GPSM1, GRB10, HEATR5A, HFE, HHIP, HKDC1, HLA-B, HMGA2, HNF1A, IGF1R, IGF2BP3, INO80, INSR, ITPR2, KCNAB1, KCNJ16, KCNN3,
KCNQ1, KLHL25, KLHL29, L3MBTL3, LCORL, LHFPL2, LILRA6, LILRB3, LIMS1, LMO1, LRIG1, MAP3K10, MARCHF7, MBL2, MCPH1, ME1, MED9, MICA, MIGA1, MLXIPL, MRPS22, MSI2, MTHFR, MTNR1B, MXI1,
MYH7B, NKX6-3, NLRP11, NLRP13, NOS3, NPEPL1, NRIP1, NT5C2, ONECUT1, PABPC4L, PAPPA, PAPPA2, PDE10A, PDE4B, PEPD, PHF19, PIK3R1, PJA1, PLA2G6, PLAC1, PLAG1, PLCE1, PLCG1, PLEKHA1, PML,
PON1, PPT2, PROX1, PSG7, PSMD2, PTCH1, PTH1R, PTPN14, PTPRJ, RABGAP1, RAI1, RB1, RIT1, RORA, RPS6KA4, RPS9, RREB1, SH2B3, SIRAL2, SKP2, SLC25A37, SLC35D1, SLC38A1, SLC38A4, SLC45A4,
SLC6A2, SMAD3, SMPD3, SND1, SNU13, SOS2, SPC25, SREBF2, STAT1, STC2, STEAP1B, TCF7L2, TENM4, TET2, THEM5, TNFSF12, TNFSF12-TNFSF13, TP53, UHRF1, USF3, USH2A, VGLL4, WNT3A, WT1, XRCC1,
XRN1, YAP1, YKT6, ZBTB38, ZBTB46, ZBTB7B, ZFHX4, ZFPM2, ZNF512B, ZNF628, ZNF783

Set: Birth Weight
The mass or quantity of heaviness of an individual at BIRTH. It is expressed by units of pounds or kilograms. (Experimental Factor Ontology, EFO_0004344)
Link: https://www.disgenet.org/browser/0/1/0/C0005612
